Organism: Homo sapiens
Source: miEAA, miRPathDB GO Biological process mature

microRNAs (12):
- hsa-miR-1-3p
- hsa-miR-182-5p
- hsa-miR-19a-3p
- hsa-miR-200b-3p
- hsa-miR-200c-3p
- hsa-miR-206
- hsa-miR-22-3p
- hsa-miR-34a-5p
- hsa-miR-34c-5p
- hsa-miR-429
- hsa-miR-9-5p
- hsa-miR-96-5p

microRNA set: negative regulation of striated muscle cell differentiation
